Gene list: TG(15:0/22:5(4Z,7Z,10Z,13Z,16Z)/22:5(4Z,7Z,10Z,13Z,16Z))
Species: Homo sapiens
Database: Harmonizome dataset HMDB Metabolites of Enzymes
Link: http://www.hmdb.ca/metabolites/HMDB43619
Set type: metabolite
Association: protein-metabolite associations by manual literature curation
Measurement: association by literature curation

Genes (34):
- CETP (cholesteryl ester transfer protein)
- PNPLA3 (patatin like domain 3, 1-acylglycerol-3-phosphate O-acyltransferase)
- APOA4 (apolipoprotein A4)
- MTTP (microsomal triglyceride transfer protein)
- APOE (apolipoprotein E)
- CEL (carboxyl ester lipase)
- MGLL (monoglyceride lipase)
- APOA1 (apolipoprotein A1)
- SLC27A1 (solute carrier family 27 member 1)
- PNPLA4 (patatin like domain 4, phospholipase and triacylglycerol lipase)
- PLB1 (phospholipase B1)
- PNLIPRP1 (pancreatic lipase related protein 1)
- DGAT1 (diacylglycerol O-acyltransferase 1)
- APOB (apolipoprotein B)
- CPT2 (carnitine palmitoyltransferase 2)
- MOGAT2 (monoacylglycerol O-acyltransferase 2)
- LPL (lipoprotein lipase)
- PNLIPRP2 (pancreatic lipase related protein 2 (gene/pseudogene))
- MOGAT3 (monoacylglycerol O-acyltransferase 3)
- MOGAT1 (monoacylglycerol O-acyltransferase 1)
- LIPA (lipase A, lysosomal acid type)
- LIPG (lipase G, endothelial type)
- APOC3 (apolipoprotein C3)
- APOA5 (apolipoprotein A5)
- P4HB (prolyl 4-hydroxylase subunit beta)
- PNLIP (pancreatic lipase)
- LIPF (lipase F, gastric type)
- LIPC (lipase C, hepatic type)
- DGAT2 (diacylglycerol O-acyltransferase 2)
- CPT1B (carnitine palmitoyltransferase 1B)
- CD36 (CD36 molecule (CD36 blood group))
- CPT1A (carnitine palmitoyltransferase 1A)
- LIPE (lipase E, hormone sensitive type)
- CES1 (carboxylesterase 1)
